# Golgi ribbon formation (GO:0090161)

Organism: Mus musculus
Source: miEAA, GO Annotations indirect mature

microRNAs (27):
- mmu-miR-335-3p
- mmu-miR-1896
- mmu-miR-3085-3p
- mmu-miR-5101
- mmu-miR-3076-3p
- mmu-miR-129-2-3p
- mmu-let-7b-5p
- mmu-miR-761
- mmu-miR-340-5p
- mmu-miR-3064-5p
- mmu-miR-544-5p
- mmu-miR-466p-3p
- mmu-miR-190a-5p
- mmu-miR-466b-3p
- mmu-miR-129-1-3p
- mmu-miR-9-5p
- mmu-miR-3475-3p
- mmu-miR-124-3p
- mmu-miR-324-3p
- mmu-miR-331-3p
- mmu-miR-223-3p
- mmu-miR-214-3p
- mmu-miR-15a-5p
- mmu-miR-466c-3p
- mmu-miR-425-5p
- mmu-miR-3470a
- mmu-miR-3971
